Disease: congenital disorder of glycosylation type IIf
Species: Rattus norvegicus
Database: Alliance of Genome Resources disease annotations
Description: A congenital disorder of glycosylation type II that has material basis in an autosomal recessive mutation of the SLC35A1 gene on chromosome 6q15.
Identifier: DOID:0070258
Synonyms: carbohydrate deficient glycoprotein syndrome type IIf; CDG2F; CDG IIF; CDGIIF; CMP-sialic acid transporter deficiency; congenital disorder of glycosylation type 2F
Parent terms: is a congenital disorder of glycosylation type II; is a autosomal recessive disease
Evidence codes: IEA electronic annotation

Associated genes (1):
- Slc35a1 (solute carrier family 35 member A1): implicated via orthology, IEA based on SLC35A1 (Hsa)
